# KDM5 inhibitor N71

Organism: Homo sapiens
Source: Probes & Drugs

Targets (4):
- KDM4A (lysine demethylase 4A): inhibitor; biochemical pActivity 5.28
- KDM5A (lysine demethylase 5A): inhibitor; covalent; biochemical pActivity 6.49
- KDM5B (lysine demethylase 5B): inhibitor; biochemical pActivity 6.66
- KDM6A (lysine demethylase 6A): inhibitor; biochemical pActivity 4.22
